Hif1a
Mus musculus, miEAA, miRTarBase mature

microRNAs (12):
- mmu-miR-144-3p
- mmu-miR-17-3p
- mmu-miR-5101
- mmu-miR-106a-5p
- mmu-miR-210-3p
- mmu-miR-101a-3p
- mmu-miR-199a-5p
- mmu-miR-20b-5p
- mmu-miR-129-5p
- mmu-miR-101b-3p
- mmu-miR-107-3p
- mmu-miR-31-5p
